Infantile Malignant Osteopetrosis
Homo sapiens, Harmonizome dataset DisGeNET Gene-Disease Associations

Link: https://www.disgenet.org/browser/0/1/0/C1318518
Set type: disease
Association: gene-disease associations curated from genetic association studies
Measurement: genetic association by data aggregation from genome-wide association and other genetic association studies

Genes (13):
CLCN7 ATP6V0A2 TNFSF11 TCIRG1 RAC2 RGS10 RAC1 CD34 BCL2 SNX10 OSTM1 NFKB1 LRRK1
